Pyroptosis suppressors, FerrDb: gene and evidence
Organism: Homo sapiens

MIR223: GOBP: negative regulation of pyroptosis [MIR223 inhibits Pyroptosis; go]
